microRNA set: MTRNR2L8
Species: Homo sapiens
Database: miEAA, NPInter mature

microRNAs (1):
hsa-miR-193a-3p
